# abolished protein localization to mitotic spindle midzone

Organism: Schizosaccharomyces pombe
Source: PomBase single-locus phenotype annotations

A cell phenotype observed in the vegetative growth phase of the life cycle in which the localization of a protein to the mitotic spindle midzone does not occur. The mitotic spindle midzone is the area in the center of the mitotic spindle where the spindle microtubules from opposite poles overlap.

Genes whose perturbation gives this phenotype (3):
- ase1 (antiparallel microtubule cross-linking factor Ase1): ase1delta (deletion, microscopy) PMID:24806815
- imp1 (importin alpha family nuclear import signal receptor adaptor Imp1): imp1delta (deletion, microscopy) PMID:25963819; imp1-deltaIBB (amino_acid_deletion_and_mutation, Not assayed or wild type, microscopy) PMID:25963819
- mdb1 (BRCT domain protein Mdb1): mdb1-(105-624) (partial_amino_acid_deletion, Not assayed or wild type, microscopy) PMID:26160178; mdb1-K434M (amino_acid_mutation, Not assayed or wild type, microscopy) PMID:24806815; mdb1-S392A (amino_acid_mutation, Not assayed or wild type, microscopy) PMID:24806815

Further genes annotated to more specific terms (8):
klp9, cut1, clp1, bir1, cdc13, dis1, rad21, mis4

Identifier: FYPO:0003484
Synonyms: protein localisation to mitotic spindle midzone abolished; protein localization to mitotic spindle midzone abolished; protein localization to spindle midzone abolished during vegetative growth
Parent terms: is a abolished protein localization during vegetative growth; is a abnormal protein localization to mitotic spindle midzone
Child terms with annotated genes: abolished protein localization to mitotic spindle midzone during anaphase B (5); abolished protein localization to mitotic spindle midzone during anaphase (6); abolished protein localization to mitotic spindle midzone during anaphase A (1)
